Organism: Homo sapiens
Source: Harmonizome dataset Pathway Commons Protein-Protein Interactions
Set type: interacting protein
Association: protein-protein associations from low-throughput or high-throughput protein-protein interaction data
Measurement: association by data aggregation

Genes (42):
ABRAXAS2, ACACB, ANKRD28, ANKRD44, APC, ARHGEF2, CEP192, CUL3, DNAJB1, ENTR1, EPS8, EXOSC1, EXOSC7, EXOSC8, FAM193A, FBF1, HECTD1, HIVEP1, KRI1, MAGED1, NEK4, NFATC4, NOTCH2, PLEKHG1, PPP1R9A,
PPP1R9B, PPP6C, PPP6R1, PPP6R2, RAD21, RASSF8, RCN2, SEC16A, SHKBP1, SMC1A, SMC3, SNX18, TBK1, TBKBP1, TRIM41, UBR5, USP10

Gene list: MTMR3
myotubularin related protein 3. This gene encodes a member of the myotubularin dual specificity protein phosphatase gene family. The encoded protein is structurally similar to myotubularin but in addition contains a FYVE domain and an N-terminal PH-GRAM domain. The protein can self-associate and also form heteromers with another myotubularin related protein. The protein binds to phosphoinositide lipids through the PH-GRAM domain, and can hydrolyze phosphatidylinositol(3)-phosphate and phosphatidylinositol(3,5)-biphosphate in vitro. The encoded protein has been observed to have a perinuclear, possibly membrane-bound, distribution in cells, but it has also been found free in the cytoplasm. Multiple transcript variants encoding different isoforms have been found for this gene. [provided by RefSeq, Jul 2008] (NCBI Entrez Gene Database, 8897)
Link: http://www.ncbi.nlm.nih.gov/gene/8897
